Organism: Rattus norvegicus
Source: miEAA, miRWalk GO mature

microRNAs (3):
rno-miR-1-3p, rno-miR-206-3p, rno-miR-320-3p

microRNA set: GO0045821 positive regulation of glycolysis
